Gene set: PMC10898159__F1
Species: Homo sapiens
Database: Harmonizome dataset PFOCR Pathway Figure Associations 2024
Description: Gene and epigenetic regulations of KIT expression in GIST (Pathway Figure Optical Character Recognition, )
Study: PMC10898159
Link: https://pfocr.wikipathways.org/figures/PMC10898159__F1.html
Set type: pathway
Association: protein-pathway associations extracted from figures in published literature
Measurement: association by literature curation

Genes (11):
BRD4, ETV1, SH3BP2, BIRC5, FOXF1, HAND1, CTCF, MITF, HIC1, FTO, KIT
